Organism: Homo sapiens
Source: Harmonizome dataset TargetScan Predicted Conserved microRNA Targets
Set type: microRNA
Association: target gene-microRNA associations predicted using conserved miRNA seed sequences
Measurement: association by computational motif search

Genes (837):
CD44, VDR, CROT, ASF1A, GPM6A, LRIT1, KDM1B, PHKA1, TGFBR2, MCCD1, SETBP1, A1CF, EEIG2, ZC3H13, TMEM170B, LATS2, CUX2, MPC1, UBE2B, EDNRB, SASH1, PDIK1L, HIF1AN, PLEKHS1, PRDM4,
PRDM8, MARCHF5, ARHGAP30, LRP2, ZBTB5, TSEN34, DYRK4, MTCH2, LEFTY1, ELAVL2, MTUS1, C2orf69, TIPARP, LEFTY2, TOX, FGD4, ASF1B, SLC14A1, TMTC2, SI, NHLRC2, ZNRF3, DDHD1, C9orf72, ATF6B,
PARP8, DCX, DPP8, RSBN1L, ZNF292, ST3GAL5, GALNT3, LAMA3, PBX3, ASAP1, BTG1, KAT2B, SHROOM1, RSRC2, LHX6, RDX, PAK5, RAB11FIP5, ACTR8, SNRK, NR2C2, RPS6KA3, HIPK3, ISM2, MBD2,
RELA, UNC80, ZNF473, RASSF2, STK17B, POLK, MYCN, MKNK2, ZNF260, ANKRD50, ZBTB11, JPT1, GPR6, DUSP2, EXPH5, DENND5B, SENP1, HMBOX1, WDR26, NFYA, TRIP11, STRIP2, ZFYVE26, AKAP5, MSANTD4,
HS3ST4, DCAF12, LCOR, ARHGEF17, PIP4K2A, TWF1, ATAD2, TMEM100, TNRC18, ITFG1, GPR12, SAR1B, TRIM66, PLCL1, RNF180, ITGB3, SSX2IP, FMR1, PRRG1, TAGAP, RAD18, PTPDC1, RRAGD, IRF2, NFIB,
TIAM1, GNPDA2, VLDLR, RALGDS, FZD3, PBK, PCGF5, VSX1, KPNA2, ZNF25, AHR, DYNLT3, RSBN1, RBL1, NCOA7, SPOP, IFNLR1, CXCL14, SYDE1, RNF6, ISM1, E2F7, FYCO1, PHC3, SYNC,
TRAPPC14, GALNT17, TRIM36, PPP3R1, REST, TIMP3, FOXO3, GOLGA1, OTUD1, AMER2, IRF9, CFL2, RGMA, RYR2, MED12L, PDCD4, TP73, TFAP4, E2F5, GPR146, CDCA7, SRSF12, DERL2, BCL6, BNIP3L,
STX16, MFN2, EIF2S1, ANO6, PKD2, RGMB, TLCD3A, INTS6, RBMS2, LCORL, WDR37, LYST, PPARA, ARHGEF3, CYP26B1, UNK, JRKL, FOXL2, MNT, PFKP, IRAK4, SOS1, HAUS8, RAB22A, CRIM1,
MXD1, PLAGL2, SUCO, BARX2, PRR16, MAP3K2, DCAF7, TET1, MKRN1, SAMD12, TCF7L1, USP42, NOL4L, SLAIN2, PGBD5, SYNPO2, AHNAK, USP24, ARID5B, AK2, CMTR2, SLITRK3, WDCP, ZNF597, DNAJA2,
BCL6B, SDC1, FRMD4B, DMTF1, NPAS3, ACBD5, CORIN, TAPT1, UBN1, ZNF367, FAM219B, SNX9, ECT2, MYO1D, LMO3, ITGB8, TP53INP1, NHLH2, FGD5, MLLT6, ZFPM2, ZNF800, UBE2Q2, ADRB1, KMT5C,
ZBTB33, IPO7, FBXL4, POPDC1, HCFC2, OXR1, MCL1, TSHZ3, REEP3, ST8SIA2, NR4A2, ACSL6, SLC22A23, SNX21, SRPRB, PLEKHA3, IQSEC1, SHCBP1, ESR1, CXCL8, UBE2W, NR2C1, ZBTB21, MEF2C, SLC16A6,
CNN1, KCNJ8, CXCL12, LUC7L2, MINK1, ARHGEF10, ZNF148, C2CD2, PCDH7, C3orf18, SNX8, ZNF2, GUCY1A1, SPRYD3, SLC33A1, ST3GAL1, FOXJ3, SIK1, YTHDF3, CLIP4, GGACT, TAOK2, HNRNPUL2, SPOPL, ZNF566,
KIF26B, PTCHD1, RPS6KA6, TMEM123, EPHA2, HLF, DRD1, NTN4, RELL1, ZBTB44, TCEAL1, BAMBI, LCLAT1, SLC39A6, QTMAN, ITPRIPL2, CHN2, FSTL5, ZBTB7A, NR2E1, NHSL3, PAM, RPS6KA1, SLC40A1, PHACTR4,
ZMYND11, GDF11, PAG1, CYBB, SUV39H1, UBE2J1, CDC23, HAUS6, ERICH3, GNB5, TMCC1, TSHZ2, RND3, TMUB2, TNKS2, GNG12, MARCHF8, EFCAB5, CTSA, TXNIP, ABCA1, CDC40, WFS1, FOXF2, SYTL4,
KLF3, SCN5A, ARHGEF7, ADAMTS18, MEX3A, ADAM9, ZC3H12C, ZNF12, PIGA, EGLN1, RAB8A, METAP1, CORO2B, GOLM2, PALS1, SMARCC2, POLQ, MMP24, CELF2, NECAP1, PPP6C, LYSMD3, RASGEF1A, SCD5, STXBP5L,
SH2D5, PRMT6, SKIDA1, SMAD2, RTN1, TARDBP, APP, ERI1, RHOC, LHX8, AFF2, ABHD3, NFATC3, FZD6, RABEP1, GAB2, KMT2C, SNX5, USP53, TRPV6, TLX1, WDR20, UNKL, MAP3K1, IRAK2,
ARL4C, CMPK1, PDCD1LG2, EMSY, PRRT2, CIPC, PPP1R37, PLSCR4, RAPGEF2, PTPN21, HNRNPUL1, ARID4A, RAPGEFL1, ULK1, POLR3G, FBXO11, LEF1, INO80, GLIS3, KCNMA1, RSF1, NHLRC3, RECK, SLC46A2, TRIM44,
SYAP1, TNFAIP1, KLHL28, TMEM64, CRTC2, ZKSCAN1, GPR180, SLC16A12, ANKRD13C, ESRP1, SLC16A9, MBNL2, TRIM8, SRCIN1, TLE4, GPR137C, CYBRD1, TRAPPC2, PTGDR, ASXL2, TOX3, SLC25A27, MRPS25, ZDHHC8, ZNFX1,
MFAP3L, KIAA1549, TRPS1, RBM25, SS18L1, ARID4B, GALNT10, CAMTA1, PKN2, SLC35E1, RNF216, DCUN1D1, POU6F1, JAZF1, SYDE2, BORCS7, ITGB4, TUSC3, RORB, RB1CC1, RIMKLA, RNLS, FRMD4A, IKZF2, AKTIP,
SLC46A3, TMEM167A, BSCL2, ZFPM1, TXLNA, NKX3-1, CUL3, NEK9, MYLK, PRDM16, CEP128, KIF3B, ANKRD54, IGDCC3, STK38L, HOXB13, RNF38, ASH1L, CHAF1A, AJUBA, TMEM25, ZFTA, SQSTM1, TP63, QSER1,
BICRAL, FAT4, TANC2, MYT1L, ORMDL3, RGL1, MIER3, PFN2, FMNL3, ZBTB9, MCM3, LRP8, UVRAG, FAM78A, CCDC88A, ZNF362, OCRL, BCL11B, RETREG3, LMX1A, CDK2, DKK1, TBCEL, RAB5C, FOXJ2,
MBNL1, PAFAH2, ATP2C1, NELFE, KREMEN1, ZNF385A, IMPG2, MICAL3, AKT1, BRMS1L, HDAC4, P2RX4, DPP3, SCN2A, ZNF180, PKD1, SLC49A4, UPF3A, DAZAP2, CPEB3, CCND2, TRIR, TVP23B, SAMTOR, ARHGAP29,
UBASH3B, PSD3, HOOK3, OTUD7B, SLC2A4, RBM33, IRX4, GLS, ZNF512B, HP1BP3, CDK19, ZRANB1, DNAJC27, CC2D1A, TRIM2, GDA, PURB, MAP3K14, SLC22A5, BNC1, ANAPC16, ARL4A, ENDOD1, RAB6A, PHYHIPL,
RPS6KA2, ARHGAP24, KPNA1, FAM117A, EPHA5, HOXB3, RAD23B, FGF9, PHLPP2, KANSL1, B4GALT6, IRF2BP2, MTF1, RAPGEF5, YOD1, KLHL18, SETD7, PDK3, WIPF2, TBC1D20, ACTR1B, DCDC2, BLCAP, SYT14, SPRED1,
KLHL15, ABRAXAS2, TOB2, TBC1D8B, TTPAL, TET2, NR2F2, TRHDE, MARK2, RHO, OSTM1, HIVEP2, CPEB2, MIGA2, EZH1, SLC6A9, CDV3, SYNRG, TCF20, ELOA, MAP3K11, INHBB, PHF6, ARX, APBB2,
ARHGEF18, BAHD1, ZNF697, NFIA, OSBPL5, AGFG2, TET3, ALKBH5, PLAG1, ZBTB43, TUSC2, TESK2, WDR45, FBXO41, AGO1, PPARGC1B, BCL7A, UBE2R2, PPP1R10, LRP4, HK1, CCNJ, MSL1, JOSD1, ZBTB41,
TRAFD1, USP46, TVP23C, EFNB3, MAP1B, NCOA3, CREB5, RAB11A, TNS1, HS2ST1, SLC6A15, ASB1, OSBP2, NAPEPLD, ZNF436, CCND1, PXYLP1, VEGFA, NEUROD4, ZBTB18, DPYSL5, SIRPA, CRK, E2F1, CUX1,
SNTB2, ZFP91, ABI2, AP1M1, CREBRF, BMPR2, SIPA1L3, UBE3A, UTP25, TRERF1, NR4A3, CNNM3, WEE1, PAK2, MTMR3, DGKE, CPEB4, PEAK1, CFAP44, KDM2A, ALX4, ELK4, MBNL3, ERO1B, ATG7,
TP53INP2, AEBP2, ZFHX4, PPP1R9A, ZMYM2, SNX30, FEM1C, CYB561D1, GATAD2B, E2F2, RUBCN, HEG1, ZNF518A, ZBTB47, ANKRD52, STK40, MYRF, PRKACB, SP3, PSEN1, ZFP3, ERBB4, APC, MIB1, SLC9A2,
INO80D, FOXP1, GIGYF1, FNDC3A, NNAT, DNAJC9, EIF5, NRARP, RUNX1, TENT5C, KLF12, FBXO10, TAL1, KSR2, CERS6, RUNX3, MYBL1, CORO2A, LYRM2, CAMSAP1, PTPRD, CREB1, EFNB2, CDC25A, PDLIM5,
LYPD6, TTC9, UBN2, FOXK2, KMT2A, LARP4, HMGXB3, OPCML, PLXNA1, ZNF862, TNRC6B, AAK1, BLTP3A, BCAT1, AGPS, AGAP2, POU2F1, NUFIP2, PLCXD3, PCBP3, TTC33, YPEL2, ANKRD13B, HAPSTR1, PLEKHM1,
ATXN7L1, ATP2B2, GRHL2, LIF, DCUN1D5, ABL2, EPHA7, ACVR1C, TAOK1, KIAA0513, GPC6, SLC24A2, SBF1, IP6K1, BCL11A, ATXN1, DLGAP2, SBNO1, CDH6, VAPA, EIF4B, TNRC6C, RAB11FIP1, KLF13, FAM168B,
CADM2, BNC2, PAN3, ZFX, E2F3, BTBD7, UHMK1, GFAP, ETV1, RUNX2, KCNA1, DCANP1, ZNF652, PIK3R3, ZNF236, MAML1, SCRT2, GATC, SEC62, NALF2, IGF2BP1, ST8SIA3, RORA, FRS2, BCL2L11,
SLC38A1, PRRX1, EEIG1, ZCCHC24, HIP1, LONRF2, CTDSPL, MDM4, BTBD9, NLGN2, HIC2, CNOT6

Gene list: hsa-miR-302d
Link: http://www.targetscan.org/cgi-bin/targetscan/vert_70/targetscan.cgi?mirg=hsa-miR-302d
